Transcription factor: CARM1 (coactivator associated arginine methyltransferase 1)
Species: Homo sapiens
Database: TransmiR v3, ChIP-seq

Level 1: binding at a predicted promoter (12):
hsa-mir-10396a, hsa-mir-1976, hsa-mir-2861, hsa-mir-3187, hsa-mir-3648-2, hsa-mir-3960, hsa-mir-4420, hsa-mir-4429, hsa-mir-4638, hsa-mir-4686, hsa-mir-5093, hsa-mir-629

Level 2: binding at a promoter supported by high-throughput data (5):
- hsa-mir-146a
- hsa-mir-3142
- hsa-mir-4485
- hsa-mir-6125
- hsa-mir-937
